Disease: congenital muscular dystrophy-dystroglycanopathy type A1
Species: Rattus norvegicus
Database: Alliance of Genome Resources disease annotations
Description: A congenital muscular dystrophy-dystroglycanopathy type A that has material basis in homozygous or compound heterozygous mutation in POMT1 on 9q34.13.
Identifier: DOID:0111237
Synonyms: cerebroocular dysplasia-muscular dystrophy syndrome; COD-MD syndrome; congenital muscular dystrophy dystroglycanopathy with brain and eye anomalies, type A1; HARD syndrome; hydrocephalus, agyria, and retinal dysplasia; MDDGA1
Parent terms: is a congenital muscular dystrophy-dystroglycanopathy type A
Evidence codes: IEA electronic annotation

Associated genes (1):
- Pomt1 (protein-O-mannosyltransferase 1): implicated via orthology, IEA based on POMT1 (Hsa), rt (Dme)
